MP_ABNORMAL_LINEAR_VESTIBULAR_EVOKED_POTENTIAL
Mus musculus, MSigDB 2026.2.Mm, Mammalian Phenotype Ontology

anomaly in the biphasic response elicited by linear acceleration transients (usually jerk pulses to an animal's head); normally, this response is measured by electrophysiological activity of the peripheral vestibular nerve; this assesses the function of the gravity receptor system including the utricles and saccules of the inner ear

Exact source: MP:0004812

Members (30):
Otop1, Kcna10, Bloc1s6, Mbp, Hr, Nox3, Wnt1, Grxcr2, Slc30a4, Slc4a11, Pou3f4, Pcdh15, Ush1g, Sptbn4, Clrn1, Cdh23, Atp2b2, Espn, Ctnna2, Kcne1, Cyba, Coch, Ap3d1, Sobp, Myo7a,
Bloc1s5, Grid2, Qki, Tmie, Myo6
